Signature: Breast_Dressman06_38genes
Species: Homo sapiens
Database: GeneSigDB
Description: Table 4. Genes that predict the clinical response to neoadjuvant chemotherapy NOTE: Genes are listed in order of their data-based posterior probabilities of inclusion in the regression models. The image in Fig. 3 is based on the metagene (first principal component  or singular factor) of mean-corrected expression of the genes listed in the table.
Tissue: Breast
Study organism: Human
Platform: affy_U133Plus2
Source paper: PMID 16467094, Table41

Genes (20):
ANG, ASF1A, CELSR3, DR1, EED, HOXC6, HOXD8, KPNA6, LAMA4, LYAR, MTX3, NPDC1, PPP2R5C, PTBP3, RARA, RND1, TASOR2, TIMM22, UBE4B, YY1
